Organism: Homo sapiens
Source: DrugCentral

Targets (5):
- ADRA2A (adrenoceptor alpha 2A): agonist; mechanism of action; gpcr
- DDC (dopa decarboxylase): enzyme
- EGFR (epidermal growth factor receptor): pIC50 5.282; kinase
- FYN (FYN proto-oncogene, Src family tyrosine kinase): pIC50 5.286; kinase
- KDM4E (lysine demethylase 4E): pIC50 5.52; enzyme

Compound: methyldopa
